# Myeloid cells, Biliary

Organism: Homo sapiens
Source: singleCellBase
Tissue: Biliary

Markers, PMID 32663198 (2):
- FUT4 (fucosyltransferase 4)
- ITGAM (integrin subunit alpha M)

Subtypes: Ganulocytic Myeloid-derived suppressor cells (G-MDSCs)
Papers: Targeting tumor-associated macrophages and granulocytic myeloid-derived suppressor cells augments PD-1 blockade in cholangiocarcinoma
